Organism: Caenorhabditis elegans
Source: WormBase anatomy annotations

Genes expressed here (107):
- ift-81 (Intraflagellar transport protein 81 homolog): WBPaper00030726 | enriched, WBPaper00065841
- qui-1 (Protein qui-1): WBPaper00006481; WBPaper00062520
- osm-6 (Intraflagellar transport protein 52 C-terminal domain-containing protein): WBPaper00002980 | enriched, WBPaper00065841
- sid-3 (Tyrosine-protein kinase sid-3): WBPaper00044287
- che-3 (Cytoplasmic dynein 2 heavy chain 1): WBPaper00004136 | enriched, WBPaper00065841
- lad-2 (Ig-like domain-containing protein;Neuroglian): WBPaper00060815
- ser-3 (G-protein coupled receptors family 1 profile domain-containing protein): WBPaper00028562
- flp-7 (TPMQRSSMVRF-amide 2): WBPaper00024197; WBPaper00060815 | enriched, WBPaper00065841
- gpa-6 (Guanine nucleotide-binding protein alpha-6 subunit): WBPaper00003465; WBPaper00024365; WBPaper00060815
- osm-10 (Major sperm protein): WBPaper00003360; WBPaper00003408; WBPaper00060815 | enriched, WBPaper00065841
- pdf-2 (Pigment dispersing factor homolog pdf-2): WBPaper00035124
- trak-1 (HAP1 N-terminal domain-containing protein): WBPaper00031987
- dkf-1 (Serine/threonine-protein kinase dkf-1): WBPaper00027322
- vab-15 (Homeobox protein vab-15): WBPaper00004685
- dyf-3 (Clusterin-associated protein 1 homolog): WBPaper00024960 | enriched, WBPaper00065841
- arl-13 (ADP-ribosylation factor-like protein 13B): WBPaper00024444 | enriched, WBPaper00065841
- lin-41 (Protein lin-41): WBPaper00061922
- peli-1 (Protein pellino): WBPaper00040183
- hasp-1 (non-specific serine/threonine protein kinase): WBPaper00006194
- gpa-3 (Guanine nucleotide-binding protein alpha-3 subunit): WBPaper00002707; WBPaper00024365; WBPaper00060815 | enriched, WBPaper00065841
- mir-124 (ncRNA): WBPaper00035973
- ncs-1 (Neuronal calcium sensor 1): WBPaper00004666
- myrf-1 (Myelin regulatory factor homolog 1, N-terminal): WBPaper00040293
- mapk-15 (Mitogen-activated protein kinase 15): WBPaper00051560; WBPaper00053550
- unc-9 (Innexin;Innexin unc-9): WBPaper00034741
- pdfr-1 (Calcitonin receptor-like protein 1): WBPaper00031656
- djr-1.2 (Glutathione-independent glyoxalase DJR-1.2): WBPaper00041086
- amx-1 (Lysine-specific histone demethylase 1B homolog): WBPaper00050558
- srx-97 (7TM GPCR serpentine receptor class x (Srx) domain-containing protein): WBPaper00060840
- gpa-18 (G Protein, Alpha subunit): WBPaper00060815
- osm-3 (Osmotic avoidance abnormal protein 3): WBPaper00002154
- gpa-14 (Guanine nucleotide-binding protein alpha-14 subunit): WBPaper00003465
- ser-4 (G-protein coupled receptors family 1 profile domain-containing protein): WBPaper00055112
- dop-5 (G-protein coupled receptors family 1 profile domain-containing protein): WBPaper00050525
- arl-6 (ADP-ribosylation factor-like protein 6): WBPaper00024444
- srx-105 (7TM GPCR serpentine receptor class x (Srx) domain-containing protein): WBPaper00053510; WBPaper00060815 | enriched, WBPaper00065841
- srp-2 (Serpin domain-containing protein): WBPaper00006476
- tub-1 (Tubby protein homolog 1): WBPaper00026699 | enriched, WBPaper00065841
- nlp-58 (Neuropeptide-Like Protein): WBPaper00061368
- mks-5 (Protein fantom): WBPaper00039789 | enriched, WBPaper00065841
- sra-12 (Serpentine receptor class alpha-12): uncertain, WBPaper00060815
- pnc-1 (nicotinamidase): WBPaper00045161
- nekl-1 (non-specific serine/threonine protein kinase): WBPaper00049300 | enriched, WBPaper00065841
- nlp-1 (Neuropeptide-like protein 1): WBPaper00003915; WBPaper00004975
- snai-1 (C2H2-type domain-containing protein): WBPaper00044287
- ncr-1 (NPC intracellular cholesterol transporter 1 homolog 1): WBPaper00024550
- cog-1 (Homeobox domain-containing protein): WBPaper00005610; WBPaper00060123
- tax-6 (Serine/threonine-protein phosphatase 2B catalytic subunit): WBPaper00005148
- gpa-1 (Guanine nucleotide-binding protein alpha-1 subunit): WBPaper00003453; WBPaper00003465; WBPaper00060815
- gpa-9 (Guanine nucleotide-binding protein alpha-9 subunit): WBPaper00003465
- ckr-1 (G-protein coupled receptors family 1 profile domain-containing protein): WBPaper00062141
- npr-1 (Neuropeptide receptor npr-1): WBPaper00005512
- srh-18 (Serpentine Receptor, class H): WBPaper00045214
- exc-7 (RRM domain-containing protein): WBPaper00058767
- ceh-23 (Homeobox protein ceh-23): WBPaper00060123 | enriched, WBPaper00065841
- gcy-12 (Receptor-type guanylate cyclase gcy-12): WBPaper00048635
- odr-8 (Ufm1-specific protease): WBPaper00044965
- gpc-1 (Guanine nucleotide-binding protein subunit gamma): WBPaper00005150; WBPaper00060815 | enriched, WBPaper00065841
- daf-4 (Cell surface receptor daf-4;Serine/threonine-protein kinase receptor;receptor protein serine/threonine kinase): uncertain, WBPaper00004282
- srd-16 (G-protein coupled receptors family 1 profile domain-containing protein): WBPaper00024671
- dmsr-1 (G-protein coupled receptor dmsr-1): WBPaper00050831
- egl-43 (Zinc finger protein egl-43): WBPaper00003422
- srb-6 (Serpentine receptor class beta-6): WBPaper00002314; WBPaper00026633; WBPaper00060815
- che-7 (Innexin): WBPaper00034741
- clhm-1 (Calcium homeostasis modulator protein): WBPaper00043972
- sra-39 (Serpentine receptor class alpha-39): WBPaper00024667
- trpa-1 (Ion transport domain-containing protein;Transient receptor potential cation channel subfamily A member 1 homolog): WBPaper00029313
- kqt-3 (Potassium voltage-gated channel subfamily KQT member 1): WBPaper00025059 | enriched, WBPaper00065841
- fut-1 (Alpha-(1,3)-fucosyltransferase fut-1): WBPaper00029194
- pkc-1 (Protein kinase C;Protein kinase C-like 1B): WBPaper00001919
- gpa-15 (Guanine nucleotide-binding protein alpha-15 subunit): WBPaper00003465
- inx-13 (Innexin): WBPaper00034741
- osm-9 (Ion transport domain-containing protein): WBPaper00002930
- npr-5 (G-protein coupled receptors family 1 profile domain-containing protein): WBPaper00033064
- nphp-1 (Nephrocystin-1-like protein): WBPaper00024994; WBPaper00025076
- ocr-2 (Ion transport domain-containing protein): WBPaper00005350; WBPaper00060815 | enriched, WBPaper00065841
- lin-29 (C2H2-type domain-containing protein;Zinc finger transcription factor lin-29): WBPaper00055982
- eat-4 (Major facilitator superfamily (MFS) profile domain-containing protein;putative vesicular glutamate transporter eat-4): WBPaper00044482; WBPaper00060815
- ida-1 (Receptor-type tyrosine-protein phosphatase-like ida-1): WBPaper00004433
- tbb-4 (Tubulin beta-4 chain): WBPaper00036195
- hlh-14 (Helix-loop-helix protein 14): WBPaper00006354; WBPaper00039776
- che-2 (WD_REPEATS_REGION domain-containing protein): WBPaper00003761 | enriched, WBPaper00065841
- nphp-4 (uncharacterized protein): WBPaper00024994; WBPaper00025076 | enriched, WBPaper00065841
- bra-1 (MYND-type domain-containing protein): WBPaper00004784
- gpa-2 (Guanine nucleotide-binding protein alpha-2 subunit): WBPaper00002707
- ceh-14 (LIM/homeobox protein ceh-14): WBPaper00003981; WBPaper00042307; WBPaper00060123; 1 more
- inx-19 (Innexin-19): WBPaper00041675; WBPaper00060815
- ceh-9 (Homeobox protein ceh-9): uncertain, WBPaper00060815
- odr-4 (Odorant response abnormal protein 4): WBPaper00003063; WBPaper00044965
- gpa-13 (Guanine nucleotide-binding protein alpha-13 subunit): WBPaper00003465; WBPaper00060815
- lite-1 (High-energy light unresponsive protein 1): WBPaper00046411 | enriched, WBPaper00065841
- rgs-3 (RGS domain-containing protein;Regulator of G-protein signaling rgs-3): WBPaper00028963
- ceh-13 (Homeobox protein ceh-13): WBPaper00041920
- srab-20 (Serpentine Receptor, class AB (Class A-like)): WBPaper00053510; WBPaper00060815
- glp-1 (glp-1/Notch intracellular domain): WBPaper00041920
- pax-3 (Paired box protein 3 homolog): WBPaper00049356
- cnx-1 (Calnexin): WBPaper00026928
- sul-2 (Sulfatase N-terminal domain-containing protein): WBPaper00060837
- arrd-4 (Arrestin C-terminal-like domain-containing protein): WBPaper00060815; WBPaper00024994
- pdf-1 (Pigment dispersing factor homolog pdf-1): WBPaper00035124
- unc-36 (Voltage-dependent calcium channel unc-36): uncertain, WBPaper00027747
- srh-74 (Serpentine Receptor, class H): WBPaper00050558
- egl-36 (Potassium voltage-gated channel protein egl-36): WBPaper00060981
- sgk-1 (Serine/threonine-protein kinase sgk-1): WBPaper00013413
- egl-5 (Homeobox protein egl-5): WBPaper00060123; WBPaper00062521
- odr-3 (Guanine nucleotide-binding protein alpha-17 subunit): enriched, WBPaper00065841 | uncertain, WBPaper00024365
- flp-4 (FMRF-Like Peptide): WBPaper00024197 | enriched, WBPaper00065841

Genes expressed here: WBPaper00024994 | enriched, WBPaper00065841 (4):
R102.2, jbts-14, dyf-11, C33A12.4

Genes expressed here: WBPaper00024994 (4):
cank-26 clc-6 K07C11.10 Y55D5A.1

Genes expressed here: WBPaper00053510 | enriched, WBPaper00065841 (6):
- srh-130 (Serpentine Receptor, class H)
- sri-21 (Serpentine Receptor, class I)
- sru-1 (Serpentine Receptor, class U)
- str-84 (Serpentine receptor class r-10)
- srw-145 (G-protein coupled receptors family 1 profile domain-containing protein)
- sra-14 (G protein-coupled receptor)

Genes expressed here: WBPaper00053510 (26):
- srxa-6 (Serpentine Receptor, class T)
- sru-8 (Serpentine Receptor, class U)
- sri-26 (Serpentine Receptor, class I)
- srb-17 (Serpentine receptor class beta-17)
- srz-45 (pseudo)
- sru-2 (Serpentine Receptor, class U)
- srz-1 (Serpentine Receptor, class Z)
- srh-218 (Serpentine Receptor, class H)
- srh-142 (Serpentine Receptor, class H)
- srx-110 (7TM GPCR serpentine receptor class x (Srx) domain-containing protein)
- srv-27 (G-protein coupled receptors family 1 profile domain-containing protein)
- srd-10 (Serpentine Receptor, class D (Delta))
- sru-12 (Serpentine Receptor, class U)
- srh-270 (Serpentine Receptor, class H)
- sre-43 (Serpentine Receptor, class E (Epsilon))
- sru-30 (Serpentine Receptor, class U)
- srt-70 (Serpentine Receptor, class T)
- str-90 (Serpentine receptor class r-10)
- sri-5 (Serpentine Receptor, class H;Serpentine Receptor, class T)
- str-52 (7TM_GPCR_Srx domain-containing protein)
- srsx-28 (G-protein coupled receptors family 1 profile domain-containing protein)
- sre-27 (Serpentine receptor class epsilon-27)
- srab-11 (G_PROTEIN_RECEP_F1_2 domain-containing protein)
- srm-4 (Serpentine Receptor, class M)
- srx-14 (7TM GPCR serpentine receptor class x (Srx) domain-containing protein)
- srab-8 (Serpentine Receptor, class AB (Class A-like))

Genes expressed here: WBPaper00060123 (16):
ceh-100 ceh-21 ceh-30 ceh-38 ceh-39 ceh-41 ceh-44 ceh-48 ceh-58 ceh-74 ceh-79 ceh-82 ceh-88 ceh-89 nsy-7 zfh-2

Genes expressed here: enriched, WBPaper00065841 (169):
tba-5, F44G4.7, F07B10.4, nssp-63, F47G4.5, xbx-5, nekl-4, dyf-2, gcp-2.2, Y9C2UA.1, daf-10, Y51A2B.2, K04D7.6, rom-2, lgc-20, C25E10.11, nhr-157, dgs-1, tsp-5, F27C1.11, sra-37, R10F2.4, ZK813.5, ift-20, cyp-33C11,
srx-125, Y38F1A.4, srh-129, M04D8.5, T02G5.3, bbs-9, xbx-3, F13H10.9, W05F2.7, osm-1, H12D21.11, srv-15, Y62H9A.10, R02F11.2, srh-21, ZK105.8, F28D1.6, tmem-218, F47B10.3, F57C7.4, Y102A11A.2, C04F6.7, F59A3.13, Y102A11A.9, srx-129,
nlp-7, che-13, sra-38, fmi-1, xbx-9, nhr-167, ttll-11, F14F9.3, T23B3.6, B0222.1, sru-32, srb-2, T06G6.3, srb-3, enpp-1, srg-25, bbs-1, ZC132.9, che-11, Y53G8AL.1, srx-38, srsx-27, sri-45, F57B1.1, ifta-2,
Y55F3C.17, Y73B6A.16, nlp-88, Y22D7AL.16, sre-42, F49E12.8, linc-56, F20G2.6, srh-230, osm-12, F59B10.2, mks-6, sru-7, npr-45, T28F3.9, H41C03.3, F57F4.2, C30H6.12, scd-2, srz-4, dyf-6, F10E9.1, T01C8.3, F41E7.9, tkr-2,
F36H9.2, F56C3.4, C27A7.8, F54E2.5, W09H1.1, C01G12.7, dmsr-9, ins-18, dyf-18, C34B4.5, bbs-8, srlf-33, F48E3.9, ZC132.11, ceh-57, ift-139, T01A4.9, F15A4.5, tat-6, idpa-1, F14D7.12, K08H10.10, F54E2.9, amt-3, wdr-54,
tsp-4, srh-28, F38B7.10, flp-25, ZC132.3, ifta-1, F27C1.13, dyf-19, sto-1, ZC13.2, tmem-17, osm-5, flp-34, sri-30, lurp-3, mks-3, dyf-5, srh-30, dyf-1, wdr-60, F21H7.16, dyf-13, zchc-1A, F38B7.11, twk-25,
bbs-5, C27A7.3, mks-2, C49A1.1, rpi-1, bbs-2, ccep-290, maph-9, C02H6.3, famh-161, srh-15, sre-54, bbs-4, M163.5, anoh-1, str-135, M04D8.7, Y57A10C.9, ift-74

Genes expressed here: uncertain, WBPaper00053510 (6):
srh-128 srh-240 srh-269 srh-5 srv-5 srz-56

Structure: PHBL
Phasmid neurons, probably chemosensory
Identifier: WBbt:0004364
Parent terms: is a lumbar left ganglion neuron; is a PHB; part of phasmid left sensillum
